guanine nucleotide transmembrane transport
Aspergillus nidulans FGSC A4, Gene Ontology annotations

The process in which a guanyl nucleotide is transported across a membrane.

Identifier: GO:1903790
Synonyms: guanyl nucleotide transmembrane transport
Parent terms: is a guanine nucleotide transport; is a purine-containing compound transmembrane transport; is a nucleotide transmembrane transport
Aspect: biological process
Evidence codes: IEA electronic annotation

Genes annotated directly (1):
- ANIA_05132 (putative mitochondrial GTP/GDP transporter Ggc1): involved in, IEA
